# 3',5'-nucleotide bisphosphate phosphatase activity (GO:0097657)

Organism: Homo sapiens
Source: miEAA, GO Annotations indirect mature

microRNAs (19):
- hsa-miR-362-3p
- hsa-miR-19a-5p
- hsa-miR-19b-2-5p
- hsa-miR-4719
- hsa-miR-513b-5p
- hsa-miR-8485
- hsa-miR-6868-3p
- hsa-miR-676-5p
- hsa-miR-155-5p
- hsa-miR-507
- hsa-miR-19b-1-5p
- hsa-miR-5003-5p
- hsa-miR-3124-3p
- hsa-miR-205-5p
- hsa-miR-450b-5p
- hsa-miR-16-5p
- hsa-miR-329-3p
- hsa-miR-8064
- hsa-miR-557
